Organism: Homo sapiens
Source: DisGeNET, all sources
Class: Neoplastic Process

Score 0.3 or more (4):
CDC73 MEN1 CDKN1B CTNNB1

Score 0.1 to 0.3 (16):
- CASR (calcium sensing receptor)
- GCM2 (GCM transcription factor 2)
- CDKN2B (cyclin dependent kinase inhibitor 2B)
- CDKN2C (cyclin dependent kinase inhibitor 2C)
- RET (ret proto-oncogene)
- PRKAR1A (protein kinase cAMP-dependent type I regulatory subunit alpha)
- CCND1 (cyclin D1)
- CDKN1A (cyclin dependent kinase inhibitor 1A)
- CLCNKB (chloride voltage-gated channel Kb)
- IDH1 (isocitrate dehydrogenase (NADP(+)) 1)
- IDH2 (isocitrate dehydrogenase (NADP(+)) 2)
- NF1 (neurofibromin 1)
- PTH (parathyroid hormone)
- SLC12A3 (solute carrier family 12 member 3)
- CHEK2 (checkpoint kinase 2)
- FLCN (folliculin)

Score below 0.1, mostly text-mined (113):
- VDR (vitamin D receptor)
- CDKN2A (cyclin dependent kinase inhibitor 2A)
- TP53 (tumor protein p53)
- EZH2 (enhancer of zeste 2 polycomb repressive complex 2 subunit)
- CFL1 (cofilin 1)
- CHGA (chromogranin A)
- GAPDH (glyceraldehyde-3-phosphate dehydrogenase)
- IFI27 (interferon alpha inducible protein 27)
- LRP2 (LDL receptor related protein 2)
- LRP5 (LDL receptor related protein 5)
- MKI67 (marker of proliferation Ki-67)
- ABCC1 (ATP binding cassette subfamily C member 1 (ABCC1 blood group))
- ABCB1 (ATP binding cassette subfamily B member 1)
- PSMD9 (proteasome 26S subunit, non-ATPase 9)
- UBE2I (ubiquitin conjugating enzyme E2 I)
- MAFK (MAF bZIP transcription factor K)
- EEF1E1 (eukaryotic translation elongation factor 1 epsilon 1)
- ZNF197 (zinc finger protein 197)
- ZNRD2 (zinc ribbon domain containing 2)
- DCTN6 (dynactin subunit 6)
- RASSF1 (Ras association domain family member 1)
- TMED7 (transmembrane p24 trafficking protein 7)
- ATRAID (all-trans retinoic acid induced differentiation factor)
- LAMTOR1 (late endosomal/lysosomal adaptor, MAPK and MTOR activator 1)
- MIB1 (MIB E3 ubiquitin protein ligase 1)
- TPPP2 (tubulin polymerization promoting protein family member 2)
- TICAM2 (TIR domain containing adaptor molecule 2)
- MIR126 (microRNA 126)
- MIR664A (microRNA 664a)
- TMED7-TICAM2 (TMED7-TICAM2 readthrough)
- H3P12 (H3 histone pseudogene 12)
- H3P23 (H3 histone pseudogene 23)
- ACTB (actin beta)
- ALB (albumin)
- ARR3 (arrestin 3)
- ATRX (ATRX chromatin remodeler)
- CAV1 (caveolin 1)
- CDK4 (cyclin dependent kinase 4)
- CDKN2D (cyclin dependent kinase inhibitor 2D)
- CDKN3 (cyclin dependent kinase inhibitor 3)
- CSE1L (chromosome segregation 1 like)
- CTNND1 (catenin delta 1)
- CXADR (CXADR cell adhesion molecule)
- CYP27B1 (cytochrome P450 family 27 subfamily B member 1)
- E2F1 (E2F transcription factor 1)
- EDNRB (endothelin receptor type B)
- EGFR (epidermal growth factor receptor)
- ENPEP (glutamyl aminopeptidase)
- EPHB2 (EPH receptor B2)
- ESR1 (estrogen receptor 1)
- FGFR2 (fibroblast growth factor receptor 2)
- FLNA (filamin A)
- G6PD (glucose-6-phosphate dehydrogenase)
- HIC1 (HIC ZBTB transcriptional repressor 1)
- HTC2 (hypertrichosis 2 (generalized, congenital))
- KDR (kinase insert domain receptor)
- LEP (leptin)
- LGALS3 (galectin 3)
- SMAD3 (SMAD family member 3)
- MYC (MYC proto-oncogene, bHLH transcription factor)
- PCNA (proliferating cell nuclear antigen)
- MAPK1 (mitogen-activated protein kinase 1)
- MAP2K1 (mitogen-activated protein kinase kinase 1)
- PRLR (prolactin receptor)
- KLK6 (kallikrein related peptidase 6)
- PTHLH (parathyroid hormone like hormone)
- PVT1 (Pvt1 oncogene)
- RAD51 (RAD51 recombinase)
- SFRP1 (secreted frizzled related protein 1)
- SPG7 (SPG7 matrix AAA peptidase subunit, paraplegin)
- SST (somatostatin)
- SYT1 (synaptotagmin 1)
- TP73 (tumor protein p73)
- ZFP36 (ZFP36 zinc finger CCCH-type)
- ZFX (zinc finger protein X-linked)
- FZD5 (frizzled class receptor 5)
- FZD1 (frizzled class receptor 1)
- RGS5 (regulator of G protein signaling 5)
- AKR1C3 (aldo-keto reductase family 1 member C3)
- TNFSF10 (TNF superfamily member 10)
- AIP (AHR interacting HSP90 co-chaperone)
- USP14 (ubiquitin specific peptidase 14)
- KL (klotho)
- BCAR1 (BCAR1 scaffold protein, Cas family member)
- NR1I3 (nuclear receptor subfamily 1 group I member 3)
- TRIM13 (tripartite motif containing 13)
- CIB1 (calcium and integrin binding 1)
- MRPL28 (mitochondrial ribosomal protein L28)
- SUB1 (SUB1 regulator of transcription)
- TBC1D9 (TBC1 domain family member 9)
- SH3BP4 (SH3 domain binding protein 4)
- QPCT (glutaminyl-peptide cyclotransferase)
- POT1 (protection of telomeres 1)
- NXT1 (nuclear transport factor 2 like export factor 1)
- TRPV6 (transient receptor potential cation channel subfamily V member 6)
- MARCKSL1 (MARCKS like 1)
- WLS (Wnt ligand secretion mediator)
- QTRT1 (queuine tRNA-ribosyltransferase catalytic subunit 1)
- ARHGAP24 (Rho GTPase activating protein 24)
- C19orf48P (chromosome 19 open reading frame 48, pseudogene)
- PRUNE2 (prune homolog 2 with BCH domain)
- MIR139 (microRNA 139)
- MIR222 (microRNA 222)
- MIR296 (microRNA 296)
- MIR30B (microRNA 30b)
- MIR372 (microRNA 372)
- CXADRP1 (CXADR pseudogene 1)
- POTEF (POTE ankyrin domain family member F)
- MIR1301 (microRNA 1301)
- TMX2-CTNND1 (TMX2-CTNND1 readthrough (NMD candidate))
- GLIS2-AS1 (GLIS2 antisense RNA 1)
- H3P9 (H3 histone pseudogene 9)
- H3P10 (H3 histone pseudogene 10)

Disease: Parathyroid Adenoma
UMLS: C0262587
